Organism: Dictyostelium discoideum
Source: Gene Ontology annotations
Aspect: biological process
Evidence codes: IEA electronic annotation

Genes annotated directly (1):
- nat10 (hypothetical protein): involved in, IEA

GO term: RNA acetylation
The posttranscriptional addition of one or more acetyl groups to specific residues in an RNA molecule.
Identifier: GO:1990884
Parent terms: is a RNA modification
Child terms with annotated genes: tRNA acetylation (1); rRNA acetylation (1)
